GO term: double-stranded DNA 5'-3' DNA exonuclease activity
Species: Saccharomyces cerevisiae S288C
Database: Gene Ontology annotations
Description: Catalysis of the sequential cleavage of mononucleotides from a free 5' terminus of a double-stranded DNA molecule.
Identifier: GO:0051908
Synonyms: double-stranded DNA 5'-3' exodeoxyribonuclease activity
Parent terms: is a double-stranded DNA exodeoxyribonuclease activity; is a 5'-3' DNA exonuclease activity
Aspect: molecular function
Evidence codes: IDA direct assay

Genes annotated directly (2):
- YEN1 (crossover junction endodeoxyribonuclease): enables, IDA (part of DNA repair; occurs in nucleus) PMID:34928393
- TRM2 (tRNA (uracil(54)-C(5))-methyltransferase): enables, IDA PMID:17205207
